PMC10245950__F9
Homo sapiens, Harmonizome dataset PFOCR Pathway Figure Associations 2024

ß-oxidation pathway for fatty acids is strongly downregulated by oxaliplatin (Pathway Figure Optical Character Recognition, )

Study: PMC10245950
Link: https://pfocr.wikipathways.org/figures/PMC10245950__F9.html
Set type: pathway
Association: protein-pathway associations extracted from figures in published literature
Measurement: association by literature curation

Genes (10):
- CPT2 (carnitine palmitoyltransferase 2)
- OGDH (oxoglutarate dehydrogenase)
- HADHA (hydroxyacyl-CoA dehydrogenase trifunctional multienzyme complex subunit alpha)
- C6 (complement C6)
- CPT1B (carnitine palmitoyltransferase 1B)
- HADHB (hydroxyacyl-CoA dehydrogenase trifunctional multienzyme complex subunit beta)
- HADH (hydroxyacyl-CoA dehydrogenase)
- ACAT1 (acetyl-CoA acetyltransferase 1)
- ACSL1 (acyl-CoA synthetase long chain family member 1)
- ECHS1 (enoyl-CoA hydratase, short chain 1)
